Set: PMC5364060-NIHMS808256-supplement-supp table1.xlsx-LG1 Pathways Down - Genes-G2M Checkpoint
Species: Homo sapiens
Database: Enrichr library Rummagene signatures
Study: PMC5364060
Set type: gene sets mined from supplementary tables of open-access papers
Resource: https://rummagene.com/

Labelled down (91):
- ABL1 (ABL proto-oncogene 1, non-receptor tyrosine kinase)
- ATF5 (activating transcription factor 5)
- AURKA (aurora kinase A)
- AURKB (aurora kinase B)
- BIRC5 (baculoviral IAP repeat containing 5)
- BUB1 (BUB1 mitotic checkpoint serine/threonine kinase)
- BUB3 (BUB3 mitotic checkpoint protein)
- CCNA2 (cyclin A2)
- CCNB2 (cyclin B2)
- CDC20 (cell division cycle 20)
- CDC25B (cell division cycle 25B)
- CDC6 (cell division cycle 6)
- CDC7 (cell division cycle 7)
- CDK4 (cyclin dependent kinase 4)
- CDKN3 (cyclin dependent kinase inhibitor 3)
- CENPA (centromere protein A)
- CENPE (centromere protein E)
- CENPF (centromere protein F)
- CHAF1A (chromatin assembly factor 1 subunit A)
- CHEK1 (checkpoint kinase 1)
- CKS1B (CDC28 protein kinase regulatory subunit 1B)
- CKS2 (CDC28 protein kinase regulatory subunit 2)
- CTCF (CCCTC-binding factor)
- DTYMK (deoxythymidylate kinase)
- E2F1 (E2F transcription factor 1)
- E2F2 (E2F transcription factor 2)
- E2F3 (E2F transcription factor 3)
- EXO1 (exonuclease 1)
- EZH2 (enhancer of zeste 2 polycomb repressive complex 2 subunit)
- FBXO5 (F-box protein 5)
- GINS2 (GINS complex subunit 2)
- H2AX (H2A.X variant histone)
- H2AZ1 (H2A.Z variant histone 1)
- H2BC13 (H2B clustered histone 13)
- HIF1A (hypoxia inducible factor 1 subunit alpha)
- HMGN2 (high mobility group nucleosomal binding domain 2)
- HMMR (hyaluronan mediated motility receptor)
- KIF11 (kinesin family member 11)
- KIF15 (kinesin family member 15)
- KIF22 (kinesin family member 22)
- KIF23 (kinesin family member 23)
- KIF4A (kinesin family member 4A)
- KIF4B (kinesin family member 4B)
- KMT5A (lysine methyltransferase 5A)
- KNL1 (kinetochore scaffold 1)
- KPNA2 (karyopherin subunit alpha 2)
- LMNB1 (lamin B1)
- MAD2L1 (mitotic arrest deficient 2 like 1)
- MAP3K20 (mitogen-activated protein kinase kinase kinase 20)
- MARCKS (myristoylated alanine rich protein kinase C substrate)
- MCM2 (minichromosome maintenance complex component 2)
- MCM3 (minichromosome maintenance complex component 3)
- MCM6 (minichromosome maintenance complex component 6)
- MKI67 (marker of proliferation Ki-67)
- MYBL2 (MYB proto-oncogene like 2)
- NASP (nuclear autoantigenic sperm protein)
- NEK2 (NIMA related kinase 2)
- NSD2 (nuclear receptor binding SET domain protein 2)
- NUMA1 (nuclear mitotic apparatus protein 1)
- NUP98 (nucleoporin 98 and 96 precursor)
- NUSAP1 (nucleolar and spindle associated protein 1)
- ODF2 (outer dense fiber of sperm tails 2)
- PBK (PDZ binding kinase)
- PLK1 (polo like kinase 1)
- PML (PML nuclear body scaffold)
- POLA2 (DNA polymerase alpha 2, accessory subunit)
- POLE (DNA polymerase epsilon, catalytic subunit)
- PRC1 (protein regulator of cytokinesis 1)
- PTTG1 (PTTG1 regulator of sister chromatid separation, securin)
- PTTG2 (pituitary tumor-transforming 2)
- PTTG3P (pituitary tumor-transforming 3, pseudogene)
- RACGAP1 (Rac GTPase activating protein 1)
- RBL1 (RB transcriptional corepressor like 1)
- SFPQ (splicing factor proline and glutamine rich)
- SLC38A1 (solute carrier family 38 member 1)
- SMAD3 (SMAD family member 3)
- SMC1A (structural maintenance of chromosomes 1A)
- SMC2 (structural maintenance of chromosomes 2)
- SMC4 (structural maintenance of chromosomes 4)
- STIL (STIL centriolar assembly protein)
- STMN1 (stathmin 1)
- SUV39H1 (SUV39H1 histone lysine methyltransferase)
- TACC3 (transforming acidic coiled-coil containing protein 3)
- TLE3 (TLE family member 3, transcriptional corepressor)
- TMPO (thymopoietin)
- TNPO2 (transportin 2)
- TOP2A (DNA topoisomerase II alpha)
- TPX2 (TPX2 microtubule nucleation factor)
- TTK (TTK protein kinase)
- UBE2C (ubiquitin conjugating enzyme E2 C)
- UBE2S (ubiquitin conjugating enzyme E2 S)
